Organism: Homo sapiens
Source: Enrichr library ARCHS4 TFs Coexp
Set type: genes whose expression correlates most with the named gene across public RNA-seq samples
Resource: http://amp.pharm.mssm.edu/archs4

Genes (299):
ABCG2, AC006033.22, AC007325.2, ACADS, ACE, ACE2, ACSL5, ACY1, ADAMDEC1, ADGRG7, ADTRP, AGPAT2, AGR2, AGR3, AKR7A3, ALDOB, AMN, ANKS4B, ANO9, ANPEP, ANTKMT, AOC1, APOA4, APOBEC1, ARHGEF16,
ARL14, ATG4B, ATOH1, B3GALT5, B3GNT3, B3GNT7, BAIAP2L2, BAK1, BLNK, BTNL3, BTNL8, C11orf86, C17orf78, C1orf115, C1QTNF12, CA2, CA7, CALML4, CAPN5, CAPN9, CBLC, CCDC68, CCL11, CCL15-CCL14, CCL25,
CDC42EP5, CDH17, CDHR2, CDHR5, CDX1, CDX2, CEACAM1, CEACAM5, CEACAM7, CES2, CES3, CGN, CHP2, CLCA1, CLCA4, CLDN15, CLDN23, CLDN3, CLDN4, CLDN7, CLRN3, CNDP2, CPO, CREB3L3, CYP2C18,
CYP4F12, CYP4F2, DDIT4, DEFA5, DEFA6, DGAT1, DHRS11, DMBT1, DPEP1, DQX1, ELF3, ELMO3, ENPEP, ENPP3, ENPP7, ENTPD5, ENTPD8, EPCAM, EPS8L2, EPS8L3, ERICH4, FABP1, FABP2, FABP6, FAM3B,
FAM3D, FAM89B, FCGBP, FOSL1P1, FOXA3, FUT3, FXYD3, GALNT4, GBA3, GCNT3, GGT6, GIPC2, GMDS, GNA11, GPA33, GPR15LG, GPR160, GPT, GPX2, GUCA2A, GUCA2B, GUCY2C, HDHD3, HEPH, HHLA2,
HKDC1, HNF4A, HNF4G, HSD11B2, HSD17B11, IGHA1, IGHA2, IGHJ1, IGHV3-13, IGHV3-63, IGKC, IGKV1D-8, IGKV1OR2-108, IGKV2D-28, IGKV2D-30, IGKV2D-40, IGKV3-7, IGKV6-21, IGKV6D-21, IGLV1-36, IGSF8, IHH, IL22RA1, INAVA, INSL5,
ISX, ITLN1, ITLN2, JCHAIN, KCNK5, KHK, KRT20, KRT8P36, KRT8P5, KRT8P8, KRT8P9, LGALS2, LGALS4, LRRC19, LRRC66, LYPD8, MAOA, MEP1A, MEP1B, MGAM, MGAT4B, MISP, MMP15, MOGAT2, MS4A10,
MS4A12, MST1R, MTMR11, MTND6P18, MTTP, MUC13, MUC17, MUC2, MUC3A, MYH14, MYO1A, MYO1D, MYO5B, MYO7B, NAALADL1, NAT2, NBL1, NHERF1, NHERF4, NLRP6, NR1H4, NR1I2, NUDT22, NXPE1, NXPE4,
OLFM4, OTOP2, PBLD, PCK1, PCK2, PHGR1, PIGR, PLA2G2A, PLCB3, PLEKHG6, PLS1, POF1B, POLD4, PPP1R14D, PRAP1, PRR15, PRR15L, PRSS8, PRXL2B, PTPRH, PYY, RAPGEFL1, RASD1, RBP2, REG3A,
REG4, RP11-229P13.27, RP11-63K6.1, RP11-77K12.7, SCNN1G, SDCBP2, SELENOP, SEMA4G, SERPINB6, SI, SLC10A2, SLC13A2, SLC15A1, SLC17A4, SLC23A1, SLC26A3, SLC39A4, SLC39A5, SLC44A4, SLC46A3, SLC51B, SLC5A1, SLC5A12, SLC5A9, SLC67A1-AS,
SLC6A19, SLC7A9, SLC9A3, SMIM22, SMIM24, SOWAHA, SPINK4, SPINT1, ST14, ST6GALNAC1, STAP2, STRCP1, TDP2, TFF3, TINAG, TJP3, TM4SF20, TM6SF2, TMEM102, TMEM238L, TMEM253, TMEM45B, TMEM54, TMEM82, TMIGD1,
TNFRSF18, TNFRSF4, TPRN, TRGV5P, TRIM15, TRIM31, TRIM40, TSPAN8, TST, TUBAL3, TXNDC11, UGT1A5, UGT1A8, UGT2A3, UGT2B17, UNC5CL, URAD, USH1C, VIL1, VILL, VSIG2, XPNPEP2, ZG16, ZNF680P1

Gene list: TBX10 human tf ARCHS4 coexpression
